telomerase holoenzyme complex assembly
Rattus norvegicus, Gene Ontology annotations

The aggregation, arrangement and bonding together of a set of components to form a telomerase holoenzyme complex.

Identifier: GO:1905323
Synonyms: telomerase holoenzyme complex formation
Parent terms: is a protein-RNA complex assembly
Aspect: biological process
Evidence codes: IBA biological aspect of ancestor; IEA electronic annotation; ISO sequence orthology

Genes annotated directly (6):
- Dkc1 (dyskerin pseudouridine synthase 1): acts upstream of or within, ISO
- Hsp90aa1 (heat shock protein 90 alpha family class A member 1): involved in, IEA; ISO
- Hsp90ab1 (heat shock protein 90 alpha family class B member 1): involved in, ISO
- Naf1 (nuclear assembly factor 1 ribonucleoprotein): involved in, ISO
- Nvl (nuclear VCP-like): involved in, ISO
- Ptges3 (prostaglandin E synthase 3): involved in, IBA; ISO
